# liposarcoma

Organism: Homo sapiens
Source: Rat Genome Database disease ontology annotations
Evidence codes: EXP inferred from experiment; IAGP association of genotype and phenotype; IEP expression pattern

A connective tissue cancer that arises in fat cells in deep soft tissue retroperitoneum and the extremities.

Genes annotated directly (7):
- DDX41 (DEAD-box helicase 41): IAGP from ClinVar PMID:25741868
- FASN (fatty acid synthase): EXP from CTD PMID:20372807
- NF1 (neurofibromin 1): EXP from CTD PMID:20601955
- FUS (FUS DNA/RNA binding protein): IAGP PMID:20332486
- YEATS4 (YEATS domain containing 4): EXP from CTD PMID:20601955
- MIR155 (microRNA 155): disease progression, IEP PMID:28036291
- CDK4 (cyclin dependent kinase 4): EXP from CTD PMID:20601955

Further genes annotated to more specific terms (1):
DDIT3

Identifier: DOID:3382
Synonyms: lipomatous cancer; liposarcomas; malignant lipomatous tumor; malignant tumor of Adipose tissue
Parent terms: is a sarcoma; is a connective tissue cancer; is a Adipose Tissue Neoplasms
Child terms with annotated genes: myxoid liposarcoma (2)
